microRNA: rno-miR-1843a-5p
Species: Rattus norvegicus
Database: miRDB v6.0
Method: targets predicted by MirTarget, scored from 50 to 100; a score above 80 is most likely real

Predicted targets, score 80 to 90 (26):
- Abhd13 (abhydrolase domain containing 13)
- Acer1 (alkaline ceramidase 1)
- Aldh3a2 (aldehyde dehydrogenase 3 family, member A2)
- Ankfy1 (ankyrin repeat and FYVE domain containing 1)
- Arglu1 (arginine and glutamate rich 1)
- Capzb (capping actin protein of muscle Z-line subunit beta)
- Cenpn (centromere protein N)
- Clec5a (C-type lectin domain containing 5A)
- Ctnnd1 (catenin delta 1)
- Cul2 (cullin 2)
- Epha5 (EPH receptor A5)
- Ephb1 (Eph receptor B1)
- Iqsec2 (IQ motif and Sec7 domain ArfGEF 2)
- Kcnmb1 (potassium calcium-activated channel subfamily M regulatory beta subunit 1)
- Mid2 (midline 2)
- Nlrp4a (NLR family, pyrin domain containing 4A)
- Nono (non-POU domain containing, octamer-binding)
- Phf8 (PHD finger protein 8)
- Polr3f (RNA polymerase III subunit F)
- Prss38 (serine protease 38)
- Rab6b (RAB6B, member RAS oncogene family)
- Slc25a53 (solute carrier family 25, member 53)
- Snx27 (sorting nexin 27)
- Trim41 (tripartite motif-containing 41)
- Zdhhc6 (zDHHC palmitoyltransferase 6)
- Zfp91 (zinc finger protein 91)

Predicted targets, score 90 to 100 (9):
Efr3a, Mbnl3, Necap1, Ranbp10, Rlbp1, Six2, Slc16a3, Sms, Zmat3
